Organism: Homo sapiens
Source: Harmonizome dataset GO Biological Process Annotations 2023
Set type: biological process
Association: gene-biological process associations from curated gene annotations
Measurement: association by literature curation

Genes (30):
ADAR, AGO1, AGO2, AGO3, AGO4, ARB2A, ARB2BP, CELF1, CNOT7, DHX9, DICER1, EXD1, FKBP6, HELZ, HELZ2, HEXIM1, MAEL, MOV10, MOV10L1, NRDE2, PABPC1, PIWIL1, PIWIL2, PIWIL3, PIWIL4,
TARBP2, TDRD1, TDRD12, TNRC6B, ZNFX1

Gene list: RNA-mediated gene silencing
Any process in which RNA molecules inactivate expression of target genes. (Gene Ontology, GO_0031047)
Link: http://amigo.geneontology.org/amigo/term/GO_0031047
